Disease: Laryngotracheitis
Species: Homo sapiens
Database: DisGeNET, all sources
UMLS: C0023076
Class: Disease or Syndrome

Score below 0.1, mostly text-mined (6):
- THBS1 (thrombospondin 1)
- FLNB (filamin B)
- CXCL8 (C-X-C motif chemokine ligand 8)
- USO1 (USO1 vesicle transport factor)
- NXF1 (nuclear RNA export factor 1)
- SEC14L2 (SEC14 like lipid binding 2)
